GO term: UTP metabolic process
Species: Bos taurus
Database: Gene Ontology annotations
Description: The chemical reactions and pathways involving UTP, uridine (5'-)triphosphate.
Identifier: GO:0046051
Synonyms: UTP metabolism
Parent terms: is a nucleoside triphosphate metabolic process; is a pyrimidine ribonucleoside triphosphate metabolic process; is a pyrimidine ribonucleotide metabolic process
Child terms with annotated genes: UTP biosynthetic process (8)
Aspect: biological process
Evidence codes: IEA electronic annotation

Genes annotated directly (1):
- AK3 (adenylate kinase 3): involved in, IEA

Further genes annotated to more specific terms (8):
NME4, NME2, NME3, NME9, NME7, NME5, NME1, NME6
